Organism: Rattus norvegicus
Source: Rat Genome Database disease ontology annotations
Evidence codes: ISO sequence orthology

Genes annotated directly (1):
- Fbn1 (fibrillin 1): ISO from OMIM; ISO from ClinVar PMID:10189222

Disease: autosomal dominant isolated ectopia lentis 1
An isolated ectopia lentis that has material basis in heterozygous mutation in the FBN1 gene on chromosome 15q21.
Identifier: DOID:0111150
Synonyms: autosomal dominant isolated ectopia lentis; ECTOL1
Parent terms: is a autosomal dominant disease; is a isolated ectopia lentis
